Gene list: ALG3-CDG ORPHA:79321
Species: Homo sapiens
Database: Enrichr library Orphanet Augmented 2021
Set type: genes associated with a disease
Resource: http://www.orphadata.org/

Genes (101):
ADRM1, AIMP2, ALG3, APEX2, APRT, BANF1, BCL2L12, BYSL, C19orf48P, CCDC51, CCDC86, CLPP, COA4, COASY, DCTPP1, DDOST, DNPH1, DPAGT1, DPH2, DPP3, EBP, EEF2KMT, EIF4EBP1, EIF5A, EIF6,
EXOSC4, EXOSC5, FAM174C, FARSA, HGH1, HSD17B10, IFRD2, IMP4, ITPA, JAGN1, LMAN2, LSM2, MDH2, METTL1, MPV17L2, MRPL11, MRPL12, MRPL14, MRPL2, MRPL36, MRPL37, MRPL4, MRPL58, MRPL9, MRPS12,
MRPS2, MRPS34, MTFP1, MYDGF, NAA10, NAXE, NHP2, NME2, NOB1, NOC4L, NOP16, NR2C2AP, NTMT1, PA2G4, PHB1, POLD2, POP7, PRELID1, PSMB2, PSMD8, PUSL1, REEP4, RNF26, RPP21, RRP9,
SCAMP3, SDF2L1, SF3B4, SHMT2, SLC52A2, SNRPA, SNRPB, SNRPC, SRM, STOML2, STRA13, TARBP2, THOC6, TIMM10, TIMM13, TMED9, TMEM147, TMEM161A, TUFM, UQCC4, VPS25, YDJC, YIF1A, ZDHHC12, ZNF593,
ZNRD2
